Relations of Homo sapiens LTBP2 in MSigDB transcription factor motif sets, through Pathway Commons

LTBP2 has its expression controlled by IRF1; NF1; POU2F1; TCF3.